# pigmented nodular adrenocortical disease, primary, 3

Organism: Homo sapiens
Source: GenCC gene-disease validity submissions

Genes (1):
- PDE8B (phosphodiesterase 8B): strong (autosomal dominant, Genomics England PanelApp) PMID:18272904; limited (autosomal dominant, Labcorp Genetics (formerly Invitae)) PMID:18272904 PMID:22335482

Identifier: MONDO:0013616
